Gene set: Splenomegaly
Species: Homo sapiens
Database: Enrichr library Rare Diseases AutoRIF ARCHS4 Predictions
Set type: genes associated with a disease
Resource: https://amp.pharm.mssm.edu/geneshot/

Genes (200):
TYROBP, CHST15, CSF2RB, PTK2B, EMILIN2, DNM2, ISY1-RAB43, TNFRSF14, PRKCD, SELPLG, ADAM8, BCL3, CHST11, TBXAS1, DENND1C, HK3, NCF4, STAT5B, NADK, TCIRG1, HLA-E, PTAFR, IL10RA, WIPF1, PLEKHO2,
TRAPPC14, SHKBP1, CTSZ, TMEM127, SUN2, RPS6KA1, DOK3, IRF1, STK40, GNAI2, SIPA1, DOCK2, TLR2, CD4, TNFAIP2, GAK, CYTH4, IL4R, LRCH4, EHD1, ELF4, ITGAM, PIK3CD, EVI2B, FCGRT,
ADGRE5, ITGAX, NCKAP1L, ADCY7, NFKB2, OGFR, SLC15A3, PPP6R1, LCP1, AOAH, PPP1R18, MAN2B1, PARP10, EHBP1L1, ADGRE2, STX11, MPEG1, VAV1, ARHGEF2, LYN, MYO1F, DPEP2, THEMIS2, RHOG, GRK2,
CSK, RELB, CYTH1, APBB1IP, LITAF, ARHGAP4, EFHD2, SYK, PTPRJ, AKNA, MYO9B, RELT, CDC42SE1, PARVG, FERMT3, GBP2, PTPN6, SQOR, C5AR1, NLRC5, CYBA, ZDHHC18, NCF2, LRRC25, ARHGEF1,
SASH3, SMAP2, ARHGAP30, UNC13D, TRAPPC10, ALOX5, MCL1, LSP1, STXBP2, CYBB, VASP, CORO1A, GMIP, ARRB2, NCF1B, MOB3A, RASSF5, RIN3, PILRA, MAPKAPK2, STAT5A, NCF1C, NCF1, TLR8, CTDSP1,
ELL, KLF13, TAP1, FBRS, TNFRSF1B, IKZF1, ARHGAP25, GRK6, OSCAR, FGR, SH3BP1, TYK2, TLN1, STAT6, HCLS1, APOBR, PIK3R5, XPO6, ARAP1, MYO1G, IL6R, SPI1, ARHGAP27, CFP, LILRB3,
PPM1M, ABCA7, CD53, IGF2R, HCK, NFAM1, SIGLEC9, CTSS, ARHGAP45, RAPGEF1, PIK3AP1, NOD2, WAS, HLA-A, VSIR, LILRB2, FMNL1, CCDC88B, NBEAL2, TMC6, ARHGAP9, NINJ1, LAPTM5, MGAT1, HLA-B,
PTPRC, GRN, PLCB2, TNIP1, TEP1, PSD4, DOCK8, SECTM1, RNF19B, MX2, IRF5, NPL, GPSM3, TYMP, TRIM25, AP5B1, CCR1, TFEB, TGFB1, SBNO2, RAC2, LCP2, LGALS9, UNC93B1, IL17RA
